# triglyceride transport

Organism: Mus musculus
Source: Gene Ontology annotations
Aspect: biological process
Evidence codes: IEA electronic annotation; IMP mutant phenotype; ISO sequence orthology; ISS sequence or structural similarity

The directed movement of triglyceride into, out of or within a cell, or between cells, by means of some agent such as a transporter or pore. Triglycerides are important components of plant oils, animal fats and animal plasma lipoproteins.

Genes annotated directly (4):
- Mttp (microsomal triglyceride transfer protein): involved in, ISS; IEA; ISO
- Cd36 (CD36 molecule): involved in, IMP PMID:17507371
- Vamp7 (vesicle-associated membrane protein 7): involved in, ISO
- Apoh (apolipoprotein H): involved in, ISO; IEA

Identifier: GO:0034197
Synonyms: triacylglycerol transport
Parent terms: is a acylglycerol transport
